GO term: Wnt receptor catabolic process
Species: Sus scrofa
Database: Gene Ontology annotations
Description: The chemical reactions and pathways resulting in the breakdown of a Wnt receptor. Internalized Wnt receptors can be recycled to the plasma membrane or sorted to lysosomes for protein degradation.
Identifier: GO:0038018
Synonyms: negative regulation of Wnt receptor signaling pathway by Wnt receptor degradation; Wnt receptor breakdown; Wnt receptor catabolism
Parent terms: is a receptor catabolic process; part of negative regulation of Wnt signaling pathway
Aspect: biological process
Evidence codes: IBA biological aspect of ancestor; IEA electronic annotation

Genes annotated directly (3):
- RNF215 (ring finger protein 215): involved in, IBA
- RNF43 (ring finger protein 43): involved in, IBA; IEA
- ZNRF3 (zinc and ring finger 3): involved in, IBA; IEA
